# substance P receptor activity

Organism: Macaca mulatta
Source: Gene Ontology annotations
Aspect: molecular function
Evidence codes: IBA biological aspect of ancestor; IEA electronic annotation

Combining with substance P, the peptide Arg-Pro-Lys-Pro-Gln-Gln-Phe-Phe-Gly-Leu-Met, to initiate a change in cell activity.

Genes annotated directly (1):
- TACR1 (tachykinin receptor 1): enables, IBA; IEA

Identifier: GO:0016496
Parent terms: is a tachykinin receptor activity
